Transcription factor: YY1 (YY1 transcription factor) (part 8 of 9)
Species: Homo sapiens
Database: UniBind robust binding sites
Method: ChIP-seq peaks with a well-placed motif match, within 1000 bases of a transcription start site; from most of the collection's experiments

Genes with a site, most supported first, continued:
ST8SIA6-AS1, AC069023.1, CACNB2, NSUN6, EIF4BP2, ENSG00000228860, AL513128.3, GPR158-AS1, MYO3A, ENSG00000236894, LRRC37A6P, ODAD2, AL390866.1, ENSG00000271220, LOC105376478, ENSG00000289898, LOC105376479, SPTLC1P1, ENSG00000234811, ENSG00000217094, ENSG00000228816, ENSG00000288987, LINC00839, LINC02633, RNU6ATAC11P,
ENSG00000226808, LINC00841, AL137026.3, ALOX5, RPL23AP61, ENSG00000289636, BMS1P1, AC068898.1, WDFY4, RPL13AP19, VSTM4, CHAT, SLC18A3, AC069547.2, LOC105378305, ENSG00000233805, UBE2D1, FAM13C, AC026391.1, LINC00845, ENSG00000233643, MRPL35P2, LINC02671, RNU6-1250P, RPL12P8,
ENSG00000234102, ENSG00000270494, NPFFR1, PALD1, LOC105378353, CDH23-AS1, MIR7152, RNU7-38P, ENSG00000289592, ASCC1, ANAPC16, CFAP70, ZSWIM8-AS1, C10orf55, ZNF503-AS1, AC012560.1, AL133481.1, AL512662.2, DPY19L2P5, ENSG00000233189, GRID1-AS2, LDB3, ADIRF, AL157893.2, ATAD1,
ENSG00000275015, LIPJ, ACTA2-AS1, AL157394.3, LOC124902477, ENSG00000224289, IFIT1, HTR7, LOC124902479, ENSG00000214549, CYP26C1, ENSG00000226425, ENSG00000285846, AL358613.2, ENSG00000237417, FFAR4, LGI1, PIPSL, PLCE1, PDLIM1, ENTPD1, MIR607, GOLGA7B, GOLGA7B-DT, LOXL4,
HPSE2, TLX1, TLX1NB, LINC03046, AL121928.1, CYP17A1, ENSG00000213061, PTGES3P4, AS3MT, RPS15AP29, CALHM2, ENSG00000234699, CALHM3, MIR936, CFAP58, CFAP58-DT, SORCS1, AL136368.1, ACSL5, ENSG00000234017, GFRA1, LOC107984273, CCDC172, SLC18A2-AS1, AL139407.1,
ENSG00000228485, AC063960.1, HTRA1, ENSG00000285955, CUZD1, HMX2, TEX36-AS1, ENSG00000214297, ADAM12, AL589787.2, MGMT, EBF3, AL139123.1, C10orf143, PWWP2B, AL451069.2, ENSG00000234311, LINC02870, CFAP46, KNDC1, MIR202HG, MIR202, AL592071.1, MIR3944, PAOX,
NLRP6, IFITM2, ENSG00000288681, IFITM1, IFITM3, AC136475.5, RN7SL838P, ANO9, IRF7, CDHR5, AP006621.4, PANO1, SNORA52, PNPLA2, MOB2, AC068580.5, SYT8, TNNI2, PRR33, ENSG00000229671, TNNT3, AC132217.1, MIR483, IGF2-AS, SLC67A1-AS,
CARS1-AS1, MRGPRE, LOC101927708, ENSG00000284639, TRPC2, ENSG00000230593, TRIM21, ENSG00000291144, OR52M2P, OR52R1, ENSG00000176752, HBD, ENSG00000229988, ENSG00000290652, ENSG00000236248, OR52D1, OR52B5P, OR52B6, TRIM6, OR52N2, ENSG00000270435, SMPD1, LOC644169, AC091564.5, ENSG00000291143,
AC087280.2, OR10AB1P, RNU6-943P, ENSG00000255159, NRIP3, NRIP3-DT, RPL23AP65, AC011092.3, LOC124902629, ENSG00000289919, ENSG00000254957, ENSG00000289976, ENSG00000286959, LINC02547, AC009806.1, USH1C, KCNC1, SAA3P, LDHAL6A, ENSG00000256282, PTPN5, MRGPRX8P, CSRP3, ENSG00000255270, GAS2,
ANO3, ENSG00000254819, LGR4-AS1, DNAJC24, ENSG00000281880, ENSG00000285283, WT1-AS, ENSG00000278822, ENSG00000273677, ENSG00000278045, ENSG00000254537, AC113192.3, ELF5, SLC1A2, ENSG00000280321, LRRC4C, ALKBH3-AS1, AC087521.3, AC087521.1, AC010768.2, TSPAN18, AC018716.2, FREY1, AC068385.1, PEX16,
AC090589.2, MIR6745, SPI1, MIR4487, ENSG00000254722, LINC02735, APLNR, SSRP1, ENSG00000254979, RTN4RL2, AP002893.1, SERPING1, FAM111B, ENSG00000289635, DTX4, MPEG1, ENSG00000254799, AP002358.1, MIR3162, ENSG00000270929, MS4A1, MS4A13, MS4A15, PTGDR2, SLC15A3,
CD5, MYRF-AS1, RPS2P37, EEF1DP8, AP003064.1, GNG3, TEX54, PLAAT2, CATSPERZ, CCDC88B, LOC102723878, MAJIN, SPDYC, POLA2, ENSG00000285816, AP000944.6, AP000944.1, ENSG00000278050, ENSG00000275948, ENSG00000289883, TALAM1, OVOL1, SNX32, AP006287.3, GAL3ST3,
ENSG00000289560, AP001107.6, B4GAT1, ENSG00000255517, RAD9A, ENSG00000255949, PTPRCAP, AP003385.3, TBX10, ALDH3B2, GAL, AP007216.2, ANO1, AP000879.2, SHANK2-AS1, DHCR7, DHCR7-DT, ALG1L9P, IL18BP, NUMA1-AS1, FOLR1, LOC401703, MIR139, MIR4692, AP002761.2,
ENSG00000289625, ENSG00000256681, P4HA3, P4HA3-AS1, SLCO2B1, ENSG00000279117, LRRC32, AP001189.4, CAPN5, OMP, LOC124902723, USP35, KCTD21, ENSG00000288853, LINC02728, TENM4, FAM181B, PRSS23, H3P34, FAT3, ENSG00000279684, VSTM5, ENSG00000227593, C11orf97, FUT4,
ENSG00000280167, PIWIL4, ENSG00000256779, FGFR3P2, MIR1260B, JRKL, RNA5SP346, TRPC6, KIAA1191P2, BIRC3, LOC102723838, ENSG00000256035, CASP4, AP003173.1, DDX10, AP003027.1, ENSG00000287245, ENSG00000289465, ARHGAP20, ENSG00000288097, BTG4, MIR34B, IL18, RPS6P16, NNMT,
LINC02703, APOA1, IL10RA, SCN4B, AP001267.2, MIR6716, COX7CP3, CXCR5, BCL9L, AP003392.4, MCAM, ENSG00000289553, TRIM29, TRPC6P5, ENSG00000289391, ENSG00000271022, AP001977.1, MIRLET7A2, AP002762.2, BSX, AP001970.1, CLMP, PHB1P17, MIR4493, OR8F1P,
AP001804.1, FYRD1, VSIG2, HEPACAM, SLC37A2, PKNOX2, AP001007.3, LOC105369558, LINC02098, ENSG00000289093, FLI1, SENCR, KCNJ5, BARX2, TMEM45B, NFRKB, ST14, LOC105369576, ENSG00000254842, AP002856.3, AP002856.2, OPCML-IT1, ENSG00000289399, ENSG00000254442, GLB1L2,
LINC02706, LINC02684, B4GALNT3, AC006205.1, RNU4ATAC16P, CACNA2D4, ENSG00000256837, AC005293.1, ENSG00000246627, LINC02371, ENSG00000236908, ENSG00000250770, ENSG00000242444, DYRK4, KCNA6, KCNA1, AC005906.2, AC006063.4, CD9, PLEKHG6, AC006064.1, SCARNA11, LPAR5, C1S, ENSG00000290484,
LINC02449, ENSG00000284687, PHC1, AC006581.2, LOC374443, CLECL1P, CD69, LINC02366, IQSEC3P2, RNU7-60P, ENSG00000256237, BCL2L14, LOC101929053, ENSG00000290048, GPRC5D-AS1, GRIN2B, HMGN1P23, RNU6-491P, AC073651.1, ENSG00000256994, ENSG00000256499, ENSG00000256879, SLCO1A2, ETNK1, ETNK1-DT,
SOX5, RN7SL38P, FAM133GP, LMNTD1, AC019209.3, SSPN-AS1, AC022509.4, ENSG00000255968, INTS13, FGFR1OP2, AC092747.1, ENSG00000274075, AC012150.2, TMTC1, TSPAN11, ENSG00000226472, ENSG00000290531, ENSG00000256843, ENSG00000252204, ENSG00000255760, ENSG00000257094, PKP2, AC087311.2, SYT10, DUX4L27,
ABCD2, REDIC1, CNTN1, ENSG00000257114, ADAMTS20, DBX2, ENSG00000257319, RPAP3, ENSG00000257433, AC004241.4, AC121338.1, ENSG00000279875, ENSG00000271547, FKBP11, AC011603.3, AC125611.3, MCRS1, AQP5, AC008147.1, FAM186A, RPL26P33, ENSG00000271018, TMT1A, ENSG00000289695, BIN2,
GALNT6, ENSG00000258253, KRT5, AC055716.3, SOAT2, SP7, ATF7, ATF7-NPFF, ENSG00000275589, HOXC8, ENSG00000289854, AC009779.5, ENSG00000257390, AC025162.2, CDK2, PMEL, AC025162.1, AC073896.5, IL23A, RN7SL809P, LOC390332, ACKR5, MYO1A, INHBC, AVIL,
LRIG3, LRIG3-DT, ENSG00000258184, TAFA2, C12orf56, MSRB3, LOC105369187, LINC02425, ENSG00000225422, GRIP1, HNRNPA1P70, ENSG00000251301, NUP107, LOC100507250, MIR1279, LYZ, FRS2, LRRC10, AC025575.1, AC025575.2, LGR5, TSPAN8, ENSG00000288530, LOC124900332, TPH2,
TRHDE, ENSG00000236333, ENSG00000257497, ENSG00000258077, ENSG00000257941, ENSG00000289040, ENSG00000238842, AC074031.1, TMTC2, ENSG00000258179, ENSG00000289384, LOC105369887, AC010201.1, AC025034.1, AC009522.1, ENSG00000257725, LINC02392, ENSG00000258125, LINC02404, MTCH2P2, ENSG00000258012, ENSG00000256393, NACAP8, AC138123.1, CRADD-AS1,
PLXNC1-AS1, AC073655.3, ENSG00000289510, ELK3, AC008149.1, ENSG00000257580, AC008055.2, SLC9A7P1, IKBIP, ANO4, AC063948.1, SPIC, ENSG00000258230, RNU6-172P, NUP37, PARPBP, AC026108.2, ENSG00000257415, AC084364.3, AC089983.2, C12orf75-AS1, ENSG00000257119, PRDM4, ASCL4, WSCD2,
CMKLR1, ENSG00000256262, ACACB, MYO1H, ENSG00000256351, ENSG00000286220, ENSG00000290863, IFT81, ENSG00000257767, AC073575.2, RPL6, RPH3A, OAS1, OAS2, DTX1, CFAP73, SDSL, TBX5, ENSG00000287982, AC026765.2, AC125603.3, AC125603.1, SPRING1, RNA5SP374, LOC124900328,
SRRM4, AC004263.1, RNU4-1, OASL, AC069209.1, AC069209.2, MORN3, HPD, AC069503.1, LRRC43, LOC128125816, ENSG00000252192, AC027290.1, RNA5SP375, COPS5P2, ENSG00000278861, ENSG00000256827, LOC105370047, ENSG00000279334, RNU6-927P, THRIL, LINC02359, AC079949.1, AC079949.2, AC079949.5,
AC068787.4, ENSG00000279180, MIR3612, ENSG00000279500, FZD10, FZD10-AS1, ENSG00000279650, AC073912.2, ENSG00000279976, ENSG00000279993, LINC01257, ENSG00000230294, ENSG00000256209, AC117500.3, RNA5SP378, AC137590.2, GALNT9, AC079031.2, P2RX2, ZNF26, ENSG00000238132, GJB2, ENSG00000279065, ENSG00000238286, ENSG00000275689,
H2BP6, LOC105370109, SACS-AS1, SPATA13-AS1, ENSG00000285228, AL391560.2, RPL34P27, LINC00463, LINC01053, ENSG00000232162, ENSG00000247381, ENSG00000180389, LINC00572, ENSG00000232117, ENSG00000236094, ENSG00000231894, ANKRD26P4, AL138708.1, ENSG00000237637, ENSG00000226968, KL, ENSG00000288767, MAB21L1, CCNA1, SMAD9,
LINC00547, TRPC4, ENSG00000287477, ENSG00000228036, FREM2, ENSG00000230710, ENSG00000237263, ENSG00000271216, ENOX1, AL162713.1, AL162713.2, ENSG00000230731, ENSG00000289852, ENSG00000237361, SNORA31B, ENSG00000229303, RNA5SP27, CPB2, RN7SL288P, LRRC63, LINC00563, RUBCNL, RNU2-6P, ENSG00000287599, AL158195.1,
ENSG00000186047, FAM124A, RNY1P6, ENSG00000236044, UTP14C, MRPS31P5, THSD1, PCDH8, ENSG00000237092, AL442636.1, ENSG00000232380, BORA, MZT1, AL139230.1, ENSG00000178734, ENSG00000223458, KCTD12, AC000403.1, ENSG00000229246, AL590807.1, GPC6, CLDN10, HS6ST3, ENSG00000286334, AL442067.2,
FTLP8, RN7SKP9, CCR12P, ENSG00000279157, MYO16, RN7SL783P, LOC101927712, LOC105370364, AL353704.2, SOX1-OT, SOX1, LINC01044, DCUN1D2, TFDP1, ENSG00000232487, CFAP97D2, RNASE9, RNASE6, SLC39A2, ENSG00000256385, TRAV13-2, TRAV8-6, TRDD3, TRAJ61, TRAJ59,
TRAJ60, TRAJ57, TRAJ56, TRD-AS1, TRAJ50, TRAJ49, TRAJ47, TRAJ46, TRAJ45, TRAJ43, TRAJ42, TRAJ41, TRAJ38, TRAJ36, TRAJ30, TRAJ11, TRAJ10, TRAJ9, TRAJ8, TRAJ3, TRAJ2, SLC7A7, MMP14, CEBPE, RNU6-1138P,
PPP1R3E, SLC22A17, MIR208B, JPH4, DHRS2, LOC105370409, AL136419.3, ENSG00000289757, ADCY4, STXBP6, ENSG00000257126, LINC01551, NUBPL, ENSG00000257155, RNU6-602P, AL136298.1, SPTSSA, RPL23AP8, ENSG00000226677, AL133163.2, ENSG00000257520, PAX9, LOC105370455, GEMIN2, LRFN5,
ENSG00000258998, AL049870.3, RPL10L, ENSG00000258568, ENSG00000258462, ENSG00000258491, ENSG00000288855, LOC105370489, LOC124900346, LINC00640, AL352979.2, AL365295.1, RPS3AP46, LOC124903317, ENSG00000271484, OTX2, OTX2-AS1, ARMH4, LINC00216, DACT1, LRRC9, AL133299.1, LOC101927702, ENSG00000258556, ENSG00000288928,
AL390816.1, ENSG00000186369, AL390816.2, RHOJ, MIR548H1, AKAP5, PPP1R36, CHURC1-FNTB, CHURC1, RAB15, EIF1AXP2, ENSG00000289208, TMEM229B, AL121820.2, LOC107984709, PLEKHD1, AL157996.2, AL133445.3, SMOC1, LOC646548, ENSG00000274330, ADAM20P1, ENSG00000275630, AC004817.5, ENSG00000259079,
RN7SL683P, AC004974.1, MIR7843, ENSG00000258813, ACOT1, ENSG00000258408, ENSG00000258524, ACOT6, PTGR2, VSX2, FCF1, AREL1, ENSG00000289844, ENSG00000289918, BATF, FLVCR2-AS1, AC016526.2, AF111169.2, AC007686.5, ZDHHC22, ENSG00000258552, TMEM63C, NRXN3, ENSG00000258605, ENSG00000258675,
ENSG00000259032, HISLA, ENSG00000283627, CAP2P1, PSMC1, ENSG00000278342, LOC124903436, FBLN5, RIN3, LYSET, MOAP1, ENSG00000259066, ENSG00000277826, ASB2, SERPINA10, SERPINA6, SERPINA1, SERPINA12, SERPINA5, SERPINA3, SERPINA13P, ENSG00000258615, ENSG00000257275, TUNAR, BDKRB2,
ENSG00000258691, BDKRB1, VRK1, AL158800.1, ENSG00000258511, ENSG00000258666, ENSG00000274884, AL117190.2, MIR493, ENSG00000225746, SNORD113-3, MIR134, MIR485, ENSG00000223403, MIR668, MIR382, AL355836.2, ENSG00000259161, LINC02323, RPL23AP11, AMN, EXOC3L4, ENSG00000259374, ENSG00000259775, AL132712.1,
ASPG, LINC02691, TMEM179, AL583722.4, PLD4, CLBA1, GPR132, AL512356.5, RPS20P33, TMEM121, IGHM, MIR4539, IGHJ3P, IGHJ2, IGHJ1, IGHD7-27, IGHJ2P, IGHJ4, IGHJ5, IGHJ3, IGHVIII-5-2, IGHV3-7, IGHV3-21, IGHV3-22, IGHV3-23,
IGHV1-24, ENSG00000238275, ENSG00000276210, IGHVIII-26-1, IGHVIII-38-1, ENSG00000228757, IGHV3-41, ENSG00000228966, ENSG00000229092, IGHVIII-47-1, IGHV3-49, IGHVII-49-1, IGHV3-52, IGHV3-57, IGHV3-64, IGHVIII-67-4, IGHV3-72, IGHVIII-76-1, IGHV4-80, IGHVIII-82, MIR1268A, ENSG00000259425, ENSG00000291163, MAGEL2, GABRG3,
AC127522.1, AC107980.1, ENTREP2, ARHGAP11B-DT, ARHGAP11B, LOC105370759, RYR3-DT, ENSG00000261635, ENSG00000259280, AC078909.2, TSLIG3B, ENSG00000175779, ENSG00000259269, AC023908.1, SRP14, SRP14-DT, RNA5SP392, AC091045.1, MGA, CAPN3, SNAP23, STARD9, CCNDBP1, AC068724.1, LOC124903478,
EPB42, ATP5PDP1, ENSG00000262560, GOLM2, ENSG00000289277, AC009996.1, ENSG00000259354, SQOR, LOC124900354, ENSG00000287439, ENSG00000259235, FBN1, FBN1-DT, MIR4716, ENSG00000259378, MIR7973-1, MIR7973-2, TMOD2, AC026770.1, ENSG00000259556, BCL2L10, LOC107983981, MNS1, LINC00926, LINC01413,
RNU6-844P, GCOM1, MYZAP, ENSG00000289948, LIPC, AC084781.1, LIPC-AS1, AC018904.2, ENSG00000182625, ENSG00000241640, MIR2116, GCNT3, GTF2A2, ENSG00000259657, AC009654.1, ENSG00000240163, ENSG00000286457, ENSG00000277413, RORA-AS2, AC104574.2, MIR190A, AC103740.2, AC007950.2, PCLAF, ENSG00000259316,
AC069368.2, AC013553.4, ENSG00000279268, TIPIN, SMAD3-AS1, SKOR1, AC009292.2, CALML4, AC087639.2, ENSG00000259215, ENSG00000289525, AC026583.1, AC048383.1, LINC02205, GRAMD2A, PARP6, NPTN-IT1, NPTN, LOC124903523, AC023300.1, CCDC33-AS1, CYP11A1, ENSG00000261821, ENSG00000277718, MIR6881,
ENSG00000286696, SEMA7A, ENSG00000261606, ULK3, ENSG00000260152, ENSG00000261779, CIMAP1C, TMEM266-AS1, LINGO1-AS3, CHRNA3, LOC390614, RASGRF1-AS1, ENSG00000289561, BCL2A1, FAH, CTXND1, ENSG00000258010, ENSG00000270919, MIR5572, ENSG00000228141, ENSG00000259315, ENSG00000279758, FSD2, ENSG00000260608, TM6SF1,
AC024270.5, ENSG00000259404, ENSG00000259609, ENSG00000291062, AC048382.6, NMB, ENSG00000286505, ENSG00000291212, ENSG00000259734, HAPLN3, MIR6766, KIF7, WDR93, PEX11A, ENSG00000259441, ANPEP, AP3S2, ZNF710-AS1, U7, RN7SL346P, ENSG00000214433, AC021422.1, SV2B, AC127520.1, AC123784.1,
ST8SIA2, ENSG00000258527, ENSG00000288991, ENSG00000258754, ENSG00000258570, ENSG00000280304, LOC105370997, MIR1469, AC026523.1, ENSG00000287321, LINC02251, AC022523.1, AC118658.1, LUNAR1, ENSG00000259341, ENSG00000279588, AC015712.1, GCAWKR, ENSG00000289271, LOC124903567, HBM, HBQ1, ENSG00000286901, MIR3176, PRR35,
NHLRC4, AC009041.1, SSTR5, CACNA1H, PERCC1, ENSG00000279930, CCDC154, AL031600.3, MEIOB, HS3ST6, MIR1225, NTN3, AMDHD2, ENSG00000279162, PRSS33, PRSS21, LOC100128770, MMP25, IL32, AC108134.3, AC006111.2, TRIDDENT, AC012676.1, ENSG00000275515, SEPTIN12,
AC020663.2, C16orf89, ENSG00000260289, LITAFD, AC087190.2, AC012178.1, LOC105371079, AC133065.1, SOCS1, PRM3, LOC124900380, MIR548H2, TNFRSF17, ENSG00000241641, PKD1P6, AC126763.1, MIR3180-4, BMERB1, ABCC1, ENSG00000279620, SMG1, ENSG00000260352, ACSM1, ACSM3, ANKS4B,
LOC105371123, ENSG00000283421, AC005632.3, AC009034.1, SCNN1G, PLK1, CHP2, ENSG00000279756, LINC02194, LOC105371143, ENSG00000261045, IL4R, AC106739.1, IL21R-AS1, IL27, ENSG00000271495, ENSG00000288656, ENSG00000289755, ENSG00000289756, CD19, LAT, ENSG00000198106, ENSG00000289029, DOC2A, CORO1A,
ENSG00000273724, AC116348.1, MIR4518, ENSG00000260082, AC106886.3, AC009088.3, AC009088.2, AC009088.1, TRIM72, ENSG00000289930, ENSG00000259874, ENSG00000259950, ENSG00000261259, ENSG00000260724, ENSG00000261800, RARRES2P6, AC018558.1, ENSG00000269622, ENSG00000260909, LINC02192, ENSG00000279356, AC007610.2, LOC124903770, SNX20, NOD2,
AC009166.1, TOX3, MPHOSPH10P1, ENSG00000261804, ENSG00000288801, AC018553.2, AC106738.1, MMP2, LPCAT2, ENSG00000261439, AC009102.2, ENSG00000205361, ENSG00000291095, ENSG00000205360, ENSG00000259923, MT1IP, CFAP69P1, AC009090.3, CCL17, ADGRG5, ENSG00000260828, RNU6-20P, AC009107.1, AC009118.3, LOC105371296,
CDH8, ENSG00000278893, ENSG00000260650, CES4A, ENSG00000289415, HSF4, ZDHHC1, LCAT, ENSG00000289991, ENSG00000240435, AC020978.5, RNU6-1262P, ENSG00000279693, LOC124903808, CDH3, CDH1, AC099314.1, TMED6, ENSG00000259900, PDPR, IL34, ENSG00000279815, TLE7, ENSG00000262008, AC010547.2,
AC009087.1, AC116667.2, ENSG00000261227, AC009053.2, PDPR2P, ADAT1, CLEC3A, WWOX, AC079414.3, MAFTRR, AC092130.1, AC099313.1, CDYL2, MIR7854, ENSG00000279681, AC092142.2, SDR42E1, CDH13, CRISPLD2, AC026469.1, AC092275.1, AC092377.1, RN7SL381P, AC018695.8, ENSG00000279907,
IRF8, AC092723.5, ENSG00000268804, AC135012.2, FENDRR, MTHFSD, FLJ30679, LOC124903750, SLC7A5-AS1, CA5A, ENSG00000260443, MIR5189, SNAI3, ENSG00000205018, ENSG00000261226, AC135782.2, AC135782.3, ANKRD11-AS2, AC092120.1, ENSG00000267048, DOC2B, RPH3AL-AS1, AC129507.3, AC015853.2, ENSG00000263300,
LOC101927727, ENSG00000263017, SERPINF1, ENSG00000262810, ENSG00000279040, ENSG00000279340, AC090617.1, LOC101927839, AC006435.1, ENSG00000272911, OR1R1, OR3A2, OR1E1, SPATA22, ENSG00000263312, AC087292.1, ENSG00000230201, RN7SL784P, GP1BA, MIR6864, MIR6865, AC004771.2, RABEP1, DHX33, ENSG00000262099,
LOC124903903, ENSG00000262961, BTF3P14, LOC105371509, PITPNM3, ENSG00000274114, ENSG00000290366, SLC13A5, XAF1, TEKT1, AC040977.1, ASGR2, RPL7AP64, ENSG00000279812, ACAP1, TNFSF13, AC016876.3, SNORA48, CD68, ATP1B2, TMEM88, ENSG00000262730, ENSG00000279174, HES7, ARHGEF15,
RNF222, CCDC42, PIK3R6, PIK3R5, PIK3R5-DT, NTN1, AC087501.4, RCVRN, AC015908.3, AC084167.1, HS3ST3A1, ENSG00000230647, LOC124903931, ENSG00000279660, ENSG00000227790, ENSG00000290377, AC093484.2, AC093484.4, SNORD49A, SNORD65, LRRC75A, ENSG00000290698, TNFRSF13B, LINC03227, LINC02090,
AC055811.3, ENSG00000290056, RAI1, MYO15A, RPL7AP65, ENSG00000237382, LINC02076, EPN2-AS1, RPS2P46, LOC105371574, SLC47A1, AC115989.1, SLC47A2, ENSG00000262681, ENSG00000230607, ENSG00000233098, CCDC144NL, AC087393.2, LINC01563, DHRS7B, KCNJ12, AC068418.1, UBBP4, AC131274.1, ENSG00000264970,
ENSG00000264431, SYPL1P2, PYY2, KRT18P55, ENSG00000273171, VTN, ENSG00000263870, RSKR, AC005726.1, AC005726.2, MIR451B, MIR451A, AC024619.2, ENSG00000264031, ENSG00000263370, RNU6-920P, ENSG00000264435, ENSG00000266120, LOC101927093, RPS17P3, ADAP2, AC138207.1, DPRXP4, RN7SL45P, MIR193A,
AC003101.2, ENSG00000265794, AC005899.8, AC079336.1, AC079336.4, ENSG00000279781, LOC105371734, AC004147.1, ASIC2, CCL2, TMEM132E-DT, ENSG00000267102, ENSG00000267745, ENSG00000267312, SLFN14, ENSG00000270977, ENSG00000271013, ENSG00000275688, CCL15, ENSG00000275944, CCL3L3, MIR2909, AC244093.3, AC006449.2, ENSG00000279119,
SNORA21B, ENSG00000214546, GSDMB, ENSG00000279199, RAPGEFL1, TOP2A, IGFBP4, LOC105371773, CCR7, ENSG00000279775, KRT23, KRT39, KRTAP2-4, ENSG00000248807, TBC1D3P7, DHX58, HCRT, CCR10, CNTNAP1, WNK4, AOC3, G6PC1, AARSD1, RPL27, TMEM106A,
LINC00910, ENSG00000267166, AC007993.2, ASB16, ENSG00000267691, RNU6-453P, HIGD1B, GFAP, SPATA32, PLEKHM1, AC217774.2, ENSG00000262539, ENSG00000289729, RPRML, ITGB3, ENSG00000259753, OSBPL7, SKAP1-AS2, SKAP1, MIR10A, AC103702.1, HOXB8, PRAC2, ENSG00000273750, ENSG00000277542,
AC091133.1, AC027801.4, AC027801.3, AC009720.1, H1-9P, TMEM92, TMEM92-AS1, EPN3, CACNA1G-AS1, ABCC3, MBTD1, UTP18, CA10, ENSG00000263096, ANKFN1, RNU6-1158P, AC004584.1, RNF126P1, ENSG00000280028, HSF5, LOC124904154, RNU1-108P, RNU1-52P, WFDC21P, CA4,
ENSG00000213228, MARCHF10-AS1, MARCHF10, MARCHF10-DT, AC005828.4, AC005828.5, SMARCD2, TCAM1P, PRR29-AS1, ARHGAP27P1-BPTFP1-KPNA2P3, ENSG00000291117, ENSG00000272400, ENSG00000265883, RPL36AP48, AC007448.3, ENSG00000264093, LOC101928045, RPL17P41, C17orf58, ENSG00000267472, ABCA6, KCNJ2, KCNJ2-AS1, ENSG00000267170, LINC02003,
SSTR2, ENSG00000264860, CPSF4L, ENSG00000234721, RPL38, RNA5SP448, GPRC5C, CD300A, CD300C, HID1, RNU6-362P, AC011933.4, MYO15B, SAP30BP-AS1, EVPL, ZACN, MIR6868, ENSG00000267518, CYGB, AC015802.1, LOC122455342, ENSG00000267084, ST6GALNAC1, ENSG00000267168, LOC105371899,
ENSG00000280122, RNU4-47P, AC111182.2, AC021683.5, LINC01973, IL40, EIF5AP2, RN7SL236P, ENSG00000267432, RN7SL454P, DNAH17, SCAT1, ENSG00000289922, RNU6-638P, CEP295NL, AC100788.1, LGALS3BP, C1QTNF1-AS1, RBFOX3, ENSG00000262772, LINC01979, AC087741.1, LOC400627, AC127496.6, AC127496.2,
MIR1250, AC110285.4, MIR6786, GCGR, NOTUM, AC145207.7, CCDC57, AC132872.2, AC132872.1, CD7, ENSG00000278964, AC132938.2, ENSG00000262147, AC130371.1, AC130371.2, CETN1, AP001178.3, ADCYAP1, LOC105371956, ENSG00000265907, ENSG00000265545, AKAIN1, ENSG00000285575, AP001496.1, MIR4317,
L3MBTL4, AP005899.1, AP005432.2, RNA5SP449, ENSG00000264311, AP005229.2, MIR7153, AP005137.2, LOC107985122, RNU6-324P, ENSG00000289550, AP005264.1, AP005482.2, ENSG00000267656, ENSG00000279275, ENSG00000264289, RNA5SP451, UBE2CP2, DSG2-AS1, ENSG00000280380, WBP11P1, AC104985.2, AC011815.2, ENSG00000267583, MIR3975,
AC015961.2, AC087683.2, ENSG00000280365, ENSG00000267101, SIGLEC15, ARK2C, ENSG00000287673, ENSG00000279250, ENSG00000267764, ENSG00000266997, HNRNPA3P16, LINC01630, AC016383.2, DCC, AC016383.1, SNORA37, CCDC68, ENSG00000267146, ST8SIA3, AC090340.1, RNU6-742P, ENSG00000231544, AC105105.3, ALPK2-AS1, AC104365.2,
RNU6-219P, RAX, AC010776.3, RPLP0P12, AC090409.1, ENSG00000260440, AC105094.2, ENSG00000267487, AC022726.1, SERPINB5, SERPINB7, CD226, RNA5SP460, ENSG00000263958, ENSG00000289131, AC079070.1, AC015819.2, ENSG00000283452, LINC01893, AC103808.1, ZNF516-AS1, RNU6-346P, AC123786.3, LINC01029, AC125437.3,
ENSG00000286186, ENSG00000279981, ENSG00000267287, KCNG2, AC114341.2, ENSG00000282508, AC010641.2, PALM, MISP, ENSG00000267530, LOC101928450, ELANE, AC004528.2, AC005329.3, ENSG00000248015, AC027307.1, ONECUT3, ENSG00000275468, AMH, MIR4321, AC104530.1, AC005258.2, RNU6-993P, RN7SL121P, GNG7,
AC006538.1, ZNF554, ZNF556, GNA15, ENSG00000279599, TBXA2R, ENSG00000267980, UBXN6, LRG1, ENSG00000267385, TICAM1, LOC105372253, ZNRF4, PRR22, ENSG00000267157, FUT6, NDUFA11, ENSG00000267740, CAPS, AC104532.2, ENSG00000269546, CD70, TNFSF14, ENSG00000269761, ENSG00000283679,
ENSG00000269711, RPL21P129, ENSG00000269763, AC010336.3, LRRC8E, CCL25, FBN3, AC022146.2, ANGPTL4, MYO1F, ACTL9, MUC16, OR7G1, OR7G3, ZNF177, ZNF560, AC008567.2, ENSG00000266950, LOC124900430, RPL10P15, COL5A3, C3P1, MRPL4, ICAM4, RNU7-140P,
MIR1238, EPOR, ELAVL3, ACP5, ZNF69, ZNF763, ENSG00000257355, ZNF878, ZNF44, ZNF709, ENSG00000269755, MIR5684, DNASE2, AC020934.2, KLF1, MIR6515, LYL1, AC011509.3, ENSG00000267147, AC008569.1, PTGER1, OR7C1, SLC1A6, TEKTL1, OR1I1,
RASAL3, AC004597.1, OR10H1, ENSG00000291059, CYP4F36P, CYP4F11, HSH2D, ENSG00000269243, ENSG00000279748, AC020908.2, AC020908.1, AC020913.1, CCDC194, NIBAN3, ENSG00000279300, AC008761.1, SNORA68, SLC5A5, ENSG00000279617, RAB3A, AC005759.1, IQCN, COMP, HOMER3, TM6SF2,
ENSG00000267629, AC092067.1, AC123912.1, ZNF676, ENSG00000282732, ZNF98, AC011516.1, LINC01233, RNA5-8SP4, AC020905.1, RPL9P32, ENSG00000267599, DPY19L3, DPY19L3-DT, ENSG00000290058, SLC7A9, AC008738.1, ENSG00000289378, LRP3, ENSG00000289539, AC010504.1, HPN, U62631.1, LINC01531, ENSG00000283479,
RN7SL491P, ENSG00000288731, ENSG00000289246, COX6B1, ZBTB32, TEX14BP, KIRREL2, RN7SL402P, ENSG00000280194, TYROBP, ENSG00000267005, LINC00665, ZFP14, ZNF461, ZNF850, ZNF850-DT, ZNF420, AC010632.1, ENSG00000279936, ZNF571-AS1, ZNF781, LOC124904710, AC022144.1, AC011455.6, ENSG00000213926,
ENSG00000269588, ENSG00000269188, LGALS17A, ENSG00000226025, LEUTX, ENSG00000275395, ZNF546, ENSG00000268975, CYP2T1P, ENSG00000224476, RN7SL718P, CCDC97, LOC105372401, AC243960.3, ENSG00000289298, LINC01480, AC243967.3, GRIK5, LYPD5, ZNF221, ZNF235, CEACAM22P, ENSG00000224366, IGSF23, ENSG00000252200,
CBLC, APOE, ENSG00000224916, APOC4, AC005757.1, MARK4, POLR1G, ENSG00000279407, ENSG00000269148, NANOS2, HIF3A, PNMA8C, AC093503.2, GNG8, HNRNPMP2, AP2S1, C5AR1, MEIS3, AC073548.2, SELENOW, TPRX2, AC011466.3, EMP3, CA11, FUT2,
RASIP1, PLEKHA4, TULP2, AC008687.3, KCNA7, TRPM4, SLC17A7, COX6CP7, FCGRT, PRRG2, NOSIP, LOC105372435, PNKP, MIR4750, NAPSB, NAPSA, AC008655.2, SPIB, ENSG00000268518, SHANK1, SMIM47, KLK15, KLKP1, KLK4, KLK10,
SIGLECL1, SIGLEC10, ENSG00000269388, LINC01530, SIGLEC14, ZNF616, ZNF480, AC010320.3, ZNF610, ZNF880, ZNF701, ZNF83, ZNF28, ZNF468, ZNF888, ENSG00000269646, ZNF347, ZNF525, ZNF813, NLRP12, PRKCG, MIR935, ENSG00000234436, LILRA4, AC245884.1,
ENSG00000213016, KIR3DX1, ENSG00000235181, ENSG00000238094, MIR8061, ENSG00000186152, LILRP2, GP6, DNAAF3-AS1, TMEM86B, TMEM190, AC020922.3, NAT14, SSC5D, ZNF579, AC008735.2, NLRP9, RN7SKP109, ENSG00000242411, ENSG00000266907, MIMT1, ZIM2, ENSG00000268379, AURKC, ENSG00000268723,
ZSCAN22, LOC105372480, A1BG-AS1, A1BG, ZNF837, AC105450.1, MYT1L, ENSG00000288786, TRAPPC12, AC010907.2, AC108025.1, AC010729.2, AC017053.1, RNF144A, LOC101929510, LINC01871, ENSG00000290050, AC007463.1, ENSG00000236790, AC092617.1, AC104794.4, AC104794.2, ATP6V1C2, LINC01954, KCNF1,
RNU6-1081P, ENSG00000230952, AC099344.2, GREB1, MIR4429, ENSG00000239899, LOC100506405, ENSG00000290030, AC009486.1, LOC100506474, AC010745.3, VSNL1, KCNS3, ENSG00000287881, MATN3, SLC7A15P, AC012065.3, LOC100507562, LOC107985792, ENSG00000235497, ENSG00000234946, AC013267.2, POMC, DRC1, KCNK3,
CGREF1, ENSG00000270846, FOSL2-AS1, RNA5SP89, TOGARAM2, NLRC4, QPCT, ENSG00000290100, RMDN2, AC009229.1, ENSG00000213594, LINC02613, ARHGEF33, LOC375196, SLC8A1, ENSG00000288992, LINC01914, ENSG00000289082, LINC01819, ENSG00000252804, PLEKHH2, ABCG5, ABCG8, LINC01833, ENSG00000274547,
RPL36AP14, CRIPT, PIGF, AC016722.1, KCNK12, STON1-GTF2A1L, STON1, NRXN1, LOC101927089, ENSG00000224344, RNU6-997P, ENSG00000227799, EFEMP1, LOC100129434, AC010733.2, LOC100422418, LOC124906013, ENSG00000242735, AC092155.1, EHBP1-AS1, DBIL5P2, ENSG00000279485, ENSG00000288932, MIR4434, ENSG00000288986,
RNU6-548P, ENSG00000237979, ENSG00000232046, PLEK, ARHGAP25, AC092431.1, FIGLA, OR7E91P, ENSG00000289327, CYP26B1, DGUOK-AS1, NECAP1P2, AC005041.4, M1AP, LOC102724482, GAPDHP57, LOC124906195, AC110614.1, CTNNA2, ENSG00000229385, ENSG00000226860, CAPG, SFTPB, ATOH8, AC012511.1,
CHMP3-AS1, IGKV4-1, IGKV6D-41, ENSG00000291142, MAL, ENSG00000233850, KCNIP3, ASTL, AC012307.1, AC021188.1, LOC105373496, ANKRD36, AC092675.1, LINC02611, MITD1, MRPL30, AFF3, LONRF2, LINC01849, ENSG00000281162, SLC9A4, SLC67A2, TMEM182, ENSG00000277527, POU3F3,
AC018730.1, MRPS9-AS1, AC108058.1, AC018802.2, ENSG00000290119, AC108868.2, ENSG00000238250, ST6GAL2, EDAR, SH3RF3, ENSG00000278962, IL1B, PSD4, ENSG00000234997, DDX11L2, LINC01191, AC110769.1, DPP10, DPP10-AS1, ENSG00000236255, HTR5BP, ENSG00000290590, STEAP3, INHBB, LOC124907880,
RNU4ATAC, ENSG00000265451, ENSG00000288524, AC012508.1, AC012508.2, LOC105373604, PROC, AC010976.1, LINC01856, MED15P5, ENSG00000237722, SMIM39, AC103564.1, ENSG00000228721, MIR3679, ENSG00000287147, MIR7157, AC092652.2, QTMAN-AS1, LOC124900532, ENSG00000231079, ENSG00000228236, RNU6-601P, ENSG00000213201, AC018731.1,
CACNB4, AC079790.1, AC012066.2, AC074099.1, GALNT5, AC091488.1, UPP2-IT1, PKP4-AS1, ENSG00000213189, MIR6888, MIR4785, LINC01806, TBR1, DPP4, ENSG00000230918, GALNT3, AC009495.3, RN7SKP152, ENSG00000254552, LRP2, ENSG00000231550, AC007405.4, AC104088.3, LOC105373742, ENSG00000232788
